Organism: Homo sapiens
Source: Gene Ontology annotations
Aspect: biological process
Evidence codes: IEA electronic annotation; ISS sequence or structural similarity; TAS traceable author statement

Genes annotated directly (3):
- FGFR2 (fibroblast growth factor receptor 2): involved in, TAS PMID:15190072
- NPR3 (natriuretic peptide receptor 3): involved in, ISS
- RHOA (ras homolog family member A): involved in, ISS; IEA

Further genes annotated to more specific terms (21):
- SOX8 (SRY-box transcription factor 8)
- LTF (lactotransferrin)
- ITGB3 (integrin subunit beta 3)
- FBLN5 (fibulin 5)
- TMEM119 (transmembrane protein 119)
- GDPD2 (glycerophosphodiester phosphodiesterase domain containing 2)
- PLXNB1 (plexin B1)
- MIR138-1 (microRNA 138-1)
- SFRP1 (secreted frizzled related protein 1)
- CCN1 (cellular communication network factor 1)
- GREM1 (gremlin 1, DAN family BMP antagonist)
- EIF2AK2 (eukaryotic translation initiation factor 2 alpha kinase 2)
- HPSE (heparanase)
- MIR675 (microRNA 675)
- MN1 (MN1 proto-oncogene, transcriptional regulator)
- ATRAID (all-trans retinoic acid induced differentiation factor)
- SMAD3 (SMAD family member 3)
- MIR9-1 (microRNA 9-1)
- BMP2 (bone morphogenetic protein 2)
- ITGAV (integrin subunit alpha V)
- NELL1 (neural EGFL like 1)

GO term: regulation of osteoblast proliferation
Any process that modulates the frequency, rate or extent of osteoblast proliferation.
Identifier: GO:0033688
Parent terms: is a regulation of cell population proliferation
Regulates: regulates osteoblast proliferation
Child terms with annotated genes: negative regulation of osteoblast proliferation (12); positive regulation of osteoblast proliferation (9)
